Organism: Mus musculus
Source: Mouse Genome Informatics, Mammalian Phenotype annotations of single-gene genotypes

Genes whose perturbation gives this phenotype (1):
- Hr (Hr, lysine demethylase and nuclear receptor corepressor): Hr<rh-Chr>/Hr<rh-Chr> PMID:9832318

Phenotype: decreased sebocyte cell number
fewer than expected number of the highly specialized, sebum-producing epithelial cells of the sebaceous glands that release their content by rupture of the cell membrane and cellular degradation
Identifier: MP:0013379
Synonyms: decreased acinar cell of sebaceous gland number; decreased sebaceous epithelial cell number; reduced acinar cell of sebaceous gland number; reduced sebaceous epithelial cell number; reduced sebocyte cell number
Parent terms: is a abnormal sebocyte number
